Organism: Danio rerio
Source: FishEnrichr library Phenotype GeneRIF
Set type: genes linked to the term through PubMed papers that mention both

Genes (14):
park7, nrp1a, opn1sw2, ctnnb1, mul2, med12, fgf8a, sema3d, tbx2b, bsx, prkn, tcf7l2, noto, gnat2

Set: pineal complex
